Structure: vitelline membrane
Species: Drosophila melanogaster
Database: Alliance of Genome Resources curated wild-type expression
Description: A protective layer that is apposed to the oocyte and forms part of the eggshell. It is surrounded by a thin wax layer, followed by the inner chorionic layer. The vitelline membrane is approximately 300nm wide, and appears as a continuous granular layer without evident substructure.
Identifier: FBbt:00000042
Parent terms: is a acellular anatomical structure; part of egg

Genes expressed here (6):
- tsl (torso-like): (embryonic stage 7, immunohistochemistry) PMID:12814553; (embryonic stage 5, immunohistochemistry) PMID:12814553; 20 more
- Cp18 (Chorion protein 18): (embryonic stage, western) PMID:8806834
- Vm26Ab (Vitelline membrane 26Ab): (embryonic stage, western) PMID:8806834
- Jupiter (jupiter): (adult stage, in situ reporter); (oogenesis, in situ reporter)
- Vm26Aa (Vitelline membrane 26Aa): (embryonic stage, western) PMID:8806834
- tud (tudor): (oogenesis stage S10, immunohistochemistry) PMID:8275857; (adult stage, immunohistochemistry) PMID:8275857
